Organism: Homo sapiens
Source: Harmonizome dataset DisGeNET Gene-Disease Associations
Set type: disease
Association: gene-disease associations curated from genetic association studies
Measurement: genetic association by data aggregation from genome-wide association and other genetic association studies

Genes (192):
SLC2A3, ZFP36, IL10, SH3BGRL2, SHOC2, HK1, ACAN, JMJD1C, GNG11, IL2RA, JUN, ANKRD9, FOSL2, AVL9, RNPC3, CTLA4, CD40LG, BTG1, NR4A3, C8B, PLK2, DUSP4, CMTM2, FCHSD2, MEX3C,
CD14, TNFAIP8, CTTN, BLTP3B, RASGEF1B, HBEGF, GPI, DUSP1, CTSK, TFPI, NRG1, WWOX, WASF3, ATN1, OSM, RPS19, DMP1, FAXDC2, BEND2, IL2RB, R3HDM2, MAPK1, NR4A2, TCF7L2, FOS,
TNFAIP6, PLAUR, SIPA1L1, PGM5, HSPA14, CD83, IL17A, CLU, PTPN2, MBL2, ENPP1, HERPUD2, IL1RN, H2AC8, AKAP19, CALD1, DDIT3, ITGB5, NLRP1, KRAS, NDEL1, EGR1, PCYT1B, TUBB2A, ALOX12,
TREML1, MEFV, TRAF1, PSMA6, PDCD1, ADCY7, IL1B, MYZAP, APOBEC3A, H2BC8, MAFF, DYSF, MS4A4A, FAM20A, RERE, LILRA5, PRORP, SLC22A16, ZFAND3, THBS1, CAMSAP1, GADD45A, HLA-C, KAT6B, KCNJ15,
MSN, UBE3C, NOD2, OLR1, CD8B, ASAP1, HSPA6, CXCR2, MMP14, CRYGD, C9orf72, MMP1, SIK1, LTA, PACSIN2, STAB1, TNFRSF10C, CRP, BRAF, FOSB, UBE2E1, ACP3, TNIK, PTH, CREM,
SMAD3, CD247, ETV6, RBM45, TNF, SMUG1, DAPK1, B4GALT5, RBM47, IL23A, LRBA, CARD14, ITGA2B, DNASE2, ETNK1, CPT2, RNF103, RHOBTB1, PROS1, COPA, TNFRSF1B, PTPN22, GMPR, TTLL5, FCGR1A,
STIM1, IRF5, HP, CXCL1, FOXP1, IGF1R, BTG3, STAT4, OR10A4, GP1BB, VCAN, CXCR4, HLA-DRB1, STAT3, ALOX5, HLA-DQA1, MAD1L1, ACRBP, PLOD2, HLA-A, MMP3, KLF4, COL2A1, EGF, ANKRD55,
MAP2, AREG, TFDP1, HSPD1, LPP, SLC11A1, AQP9, ELF2, MAML2, VTCN1, MTSS1, PER1, DUSP2, CDH11, AOPEP, CD69, ZFC3H1

Gene set: Polyarthritis
Link: https://www.disgenet.org/browser/0/1/0/C4552091
